Leukocyte immunoglobulin-like receptor B4 (LILRB4)
Therapeutic Target Database, clinical trial target

Gene: LILRB4
Synonyms: CD85 antigen-like family member K; Immunoglobulin-like transcript 3; ILT-3; Leukocyte immunoglobulin-like receptor 5; LIR-5; Monocyte inhibitory receptor HM18; DE   AltName: CD_antigen=CD85k
Function: Receptor for class I MHC antigens. Recognizes a broad spectrum of HLA-A, HLA-B, HLA-C and HLA-G alleles. Involved in the down-regulation of the immune response and the development of tolerance, e.g. towards transplants. Interferes with TNFRSF5-signaling and NF-kappa-B up-regulation. Inhibits receptor-mediated phosphorylation of cellular proteins and mobilization of intracellular calcium ions.

Drugs by highest clinical status
Phase 1: IO-202
